# Hemolytic-Uremic Syndrome

Organism: Homo sapiens
Source: Harmonizome dataset DisGeNET Gene-Disease Associations
Set type: disease
Association: gene-disease associations curated from genetic association studies
Measurement: genetic association by data aggregation from genome-wide association and other genetic association studies

Xref MGI. (Human Disease Ontology, DOID_12554)

Genes (105):
A4GALT, ABO, ACKR3, ADAMTS13, AGT, AHSA1, AIMP2, ALB, ANGPT1, ANGPT2, APCS, AZIN2, C3, C3AR1, C4BPA, CADM1, CAPG, CASP1, CAT, CCL2, CCL20, CCL4, CCR2, CD22, CD40LG,
CD46, CDA, CFB, CFH, CFHR1, CFHR3, CFHR5, CFI, CLEC1B, CLU, CPB2, CRK, CX3CL1, CXCL12, CXCL8, CXCR4, DBR1, DESI1, DGKE, EDN1, EPO, F3, FABP1, FGF2, FHL1,
GADL1, GRAP2, GRHPR, HLA-DRB1, HMGB1, IFNB1, IL10, IL18, IL1A, IL1B, IL24, IL2RA, IL33, IL4R, IL6, LIPG, MAPK1, MAPK14, MATK, MCHR2, MMACHC, MT-CO1, MTHFR, NLE1, NQO1,
NT5C2, PCSK5, PLA2G7, PLG, POLDIP2, PRDX1, RAB7B, REN, RNF19A, SAA1, SAA2, SH3BP4, SLC25A10, SLC35G1, SPARC, ST8SIA2, STX1A, STX2, SUMF2, TGFB1, THBD, TLR4, TM7SF2, TNF, TP53,
TRIM25, VPS51, VWF, WT1, ZFP36

Link: https://www.disgenet.org/browser/0/1/0/C0019061
